Organism: Mus musculus
Source: DIANA-TarBase v9

Targets supported by HITS-CLIP (9):
H4c14 Nsd3 Phf20 Pptc7 Rac1 Tbc1d9b Tmbim6 Vasp Wdr1

microRNA: mmu-miR-1264-5p
